# aorta stenosis

Organism: Mus musculus
Source: Mouse Genome Informatics, Mammalian Phenotype annotations of single-gene genotypes

diffuse constriction or narrowing of the aorta

Genes whose perturbation gives this phenotype (17):
- Xrcc5 (X-ray repair complementing 5): Xrcc5<em1(IMPC)Ccpcz>/Xrcc5<em1(IMPC)Ccpcz>
- Col4a2 (collagen, type IV, alpha 2): Col4a2<em1(IMPC)Wtsi>/Col4a2<em1(IMPC)Wtsi>
- Pcdha9 (protocadherin alpha 9): Pcdha9<b2b635.1Clo>/Pcdha9<b2b635.1Clo> PMID:28530678
- Ccm2 (cerebral cavernous malformation 2): Ccm2<Gt(RRG051)Byg>/Ccm2<Gt(RRG051)Byg> PMID:19151728; Ccm2<tm1.1Kwhi>/Ccm2<tm1.1Kwhi> PMID:19151728
- b2b1432Clo: b2b1432Clo/b2b1432Clo
- Cxcr4 (C-X-C motif chemokine receptor 4): Cxcr4<b2b220Clo>/Cxcr4<b2b220Clo>
- Gata4 (GATA binding protein 4): Gata4<tm1Grg>/Gata4<+> PMID:22589735
- Sap130 (Sin3A associated protein 130): Sap130<b2b635.2Clo>/Sap130<b2b635.2Clo> PMID:28530678
- Dll4 (delta like canonical Notch ligand 4): Dll4<tm1Nwg>/Dll4<+> PMID:15520367
- b2b3183Clo: b2b3183Clo/b2b3183Clo
- Cpe (carboxypeptidase E): Cpe<tm1b(EUCOMM)Hmgu>/Cpe<tm1b(EUCOMM)Hmgu>
- Lox (lysyl oxidase): Lox<tm1Soin>/Lox<tm1Soin> PMID:12417550
- Dnai1 (dynein axonemal intermediate chain 1): Dnai1<b2b1526Clo>/Dnai1<b2b1526Clo>
- Sdc2 (syndecan 2): Sdc2<tm1b(KOMP)Wtsi>/Sdc2<tm1b(KOMP)Wtsi>
- Actn2 (actinin alpha 2): Actn2<em1Kage>/Actn2<em1Kage> PMID:36899856
- Dll1 (delta like canonical Notch ligand 1): Dll1<tm1Gos>/Dll1<tm2Gos> PMID:19144989
- Gata5 (GATA binding protein 5): Gata5<tm1.2Nemr>/Gata5<tm1.2Nemr> PMID:21633169

Further genes annotated to more specific terms (3):
b2b1298Clo, b2b370Clo, Efemp2

Identifier: MP:0010463
Parent terms: is a abnormal aorta morphology; is a artery stenosis
Child terms with annotated genes: supravalvar aortic stenosis (3); descending aorta stenosis (1)
